Organism: Homo sapiens
Source: DSigDB
Evidence: kinase inhibitor profiling, MRC panel

Targets (42):
- IGF1R (insulin like growth factor 1 receptor): 11.0% of control activity at 1.00uM; 6.0% of control activity at 10.00uM
- SYK (spleen associated tyrosine kinase): 2.0% of control activity at 10.00uM
- MAP3K11 (mitogen-activated protein kinase kinase kinase 11): 14.0% of control activity at 0.10uM
- PDK1 (pyruvate dehydrogenase kinase 1): 1.0% of control activity at 1.00uM; 4.0% of control activity at 10.00uM
- LCK (LCK proto-oncogene, Src family tyrosine kinase): 3.0% of control activity at 1.00uM; 5.0% of control activity at 10.00uM
- PAK5 (p21 (RAC1) activated kinase 5): 13.0% of control activity at 1.00uM; 9.0% of control activity at 10.00uM
- STK26 (serine/threonine kinase 26): 11.0% of control activity at 1.00uM; 11.0% of control activity at 10.00uM
- PHKA2 (phosphorylase kinase regulatory subunit alpha 2): 3.0% of control activity at 1.00uM; 1.0% of control activity at 10.00uM
- BRSK2 (BR serine/threonine kinase 2): 13.0% of control activity at 1.00uM
- RPS6KA5 (ribosomal protein S6 kinase A5): 7.0% of control activity at 10.00uM
- PIM2 (Pim-2 proto-oncogene, serine/threonine kinase): 14.0% of control activity at 10.00uM
- CHEK2 (checkpoint kinase 2): 4.0% of control activity at 1.00uM; 4.0% of control activity at 10.00uM
- MAPK15 (mitogen-activated protein kinase 15): 2.0% of control activity at 1.00uM; 2.0% of control activity at 10.00uM
- MELK (maternal embryonic leucine zipper kinase): 4.0% of control activity at 1.00uM; 4.0% of control activity at 10.00uM
- SGK1 (serum/glucocorticoid regulated kinase 1): 9.0% of control activity at 1.00uM; 0.0% of control activity at 10.00uM
- CHEK1 (checkpoint kinase 1): 12.0% of control activity at 1.00uM; 9.0% of control activity at 10.00uM
- PAK4 (p21 (RAC1) activated kinase 4): 9.0% of control activity at 1.00uM; 7.0% of control activity at 10.00uM
- DYRK1A (dual specificity tyrosine phosphorylation regulated kinase 1A): 14.0% of control activity at 10.00uM
- SRC (SRC proto-oncogene, non-receptor tyrosine kinase): 5.0% of control activity at 1.00uM; 5.0% of control activity at 10.00uM
- YES1 (YES proto-oncogene 1, Src family tyrosine kinase): 4.0% of control activity at 1.00uM; 4.0% of control activity at 10.00uM
- RPS6KB1 (ribosomal protein S6 kinase B1): 3.0% of control activity at 10.00uM
- PIM3 (Pim-3 proto-oncogene, serine/threonine kinase): 12.0% of control activity at 1.00uM; 5.0% of control activity at 10.00uM
- IKBKE (inhibitor of nuclear factor kappa B kinase subunit epsilon): 9.0% of control activity at 1.00uM; 11.0% of control activity at 10.00uM
- CAMKK2 (calcium/calmodulin dependent protein kinase kinase 2): 9.0% of control activity at 1.00uM; 6.0% of control activity at 10.00uM
- RPS6KA1 (ribosomal protein S6 kinase A1): 7.0% of control activity at 1.00uM; 9.0% of control activity at 10.00uM
- BRSK1 (BR serine/threonine kinase 1): 14.0% of control activity at 0.10uM
- FGFR1 (fibroblast growth factor receptor 1): 3.0% of control activity at 1.00uM; 2.0% of control activity at 10.00uM
- CDK2 (cyclin dependent kinase 2): 4.0% of control activity at 1.00uM; 5.0% of control activity at 10.00uM
- NTRK1 (neurotrophic receptor tyrosine kinase 1): 13.0% of control activity at 0.10uM
- BTK (Bruton tyrosine kinase): 2.0% of control activity at 1.00uM; 2.0% of control activity at 10.00uM
- MARK3 (microtubule affinity regulating kinase 3): 10.0% of control activity at 10.00uM
- TBK1 (TANK binding kinase 1): 7.0% of control activity at 1.00uM; 6.0% of control activity at 10.00uM
- ROCK2 (Rho associated coiled-coil containing protein kinase 2): 14.0% of control activity at 10.00uM
- FLT1 (fms related receptor tyrosine kinase 1): 5.0% of control activity at 1.00uM; 2.0% of control activity at 10.00uM
- CAMK1 (calcium/calmodulin dependent protein kinase I): 10.0% of control activity at 1.00uM; 7.0% of control activity at 10.00uM
- GSK3B (glycogen synthase kinase 3 beta): 7.0% of control activity at 0.10uM; 8.0% of control activity at 1.00uM; 8.0% of control activity at 10.00uM
- HIPK2 (homeodomain interacting protein kinase 2): 3.0% of control activity at 1.00uM; 6.0% of control activity at 10.00uM
- NEK6 (NIMA related kinase 6): 13.0% of control activity at 10.00uM
- MYLK (myosin light chain kinase): 14.0% of control activity at 1.00uM; 14.0% of control activity at 10.00uM
- EPHA2 (EPH receptor A2): 11.0% of control activity at 1.00uM; 11.0% of control activity at 10.00uM
- PRKAA2 (protein kinase AMP-activated catalytic subunit alpha 2): 6.0% of control activity at 1.00uM; 6.0% of control activity at 10.00uM
- STK3 (serine/threonine kinase 3): 2.0% of control activity at 1.00uM; 8.0% of control activity at 10.00uM

Compound: BIO (6-Bromoindirubin-3'-oxime)
